PD135189
Homo sapiens, Probes & Drugs

Targets (4):
- TYK2 (tyrosine kinase 2): covalent; biochemical pActivity 5.6
- JAK1 (Janus kinase 1): covalent; biochemical pActivity 6.49
- JAK3 (Janus kinase 3): covalent; biochemical pActivity 7.04
- JAK2 (Janus kinase 2): covalent; biochemical pActivity 6.11
